# Thyroid Neoplasm

Organism: Homo sapiens
Source: Harmonizome dataset DisGeNET Gene-Disease Associations
Set type: disease
Association: gene-disease associations curated from genetic association studies
Measurement: genetic association by data aggregation from genome-wide association and other genetic association studies

Genes (1025):
RDH10, PTTG1IP, SLC16A4, GDNF, BASP1, ERRFI1, XPR1, BIRC5, FLT3, CASP8, TSPAN13, ZHX2, TEP1, RBP1, MMP7, DACT2, EZR, BAG3, FSD1L, NFE2L2, CIB1, ACE, CCR7, NRARP, UBE2C,
SORD, CDKN1B, MST1, PTGS1, PAX8, GSTT1, MT1M, LILRB1, AICDA, ALCAM, IL22, STRN, ERCC5, ALDH1A1, GDF1, LAMB3, RHBDF2, ROS1, CCNG2, ZCCHC12, GSTP1, PTH1R, STAT3, EGFR, PYCARD,
ETV6, PKHD1L1, ANXA6, ADGRG7, COL11A2, MGMT, PAG1, PPP1R15A, CYB5R3, ABI3BP, ZNRD2, TSG101, NCOA5, PRKCD, TRIM13, CDK2, RPIA, DNMT1, ITGAM, GGCT, ACTB, FSCN1, RPL36A, PPRC1, NME1,
NRG1, EMSY, IL13RA2, SDHB, PTK2B, XPO5, SLIT3, SLC2A3, POU5F1, IGFBP5, AKR1C2, MT-CO2, REG3A, ILK, GOLGA5, ABI3, ID3, NOTCH1, CYP2B6, FXYD5, HIF1A, DUSP6, TCF3, MREG, CRK,
ELAVL1, GHRH, NOTCH3, CNTN1, MMP14, SYTL2, TTF1, JUP, MR1, CLOCK, SHC3, DECR1, RAD51, RHOA, PIK3CG, BAX, MCM7, TMED7, KEAP1, CASR, HAMP, SRC, SDHC, TGFB1, GADD45G,
PTK2, SLC7A5, GPC3, SMURF1, ETFA, FOLH1, TERT, IGSF1, DPP4, RAP1B, MIEF1, PRKCQ, CYP19A1, MYO1F, MYCL, NR1I3, SEMA3C, HLTF, SAGE1, IQGAP1, TMPRSS4, ANPEP, EDN3, PARP4, EIF4E,
ZBTB5, PCLAF, PLK1, HBB, PPM1D, SLC12A9, SDC2, PRKCA, TXNIP, CXCL1, KISS1, LPAR3, TFF3, RAP2A, GYPA, RAD9A, VHL, ALK, PPARGC1A, PRKAR1A, CHEK2, ZNF331, TGFB3, MRGPRX3, GPER1,
PCM1, UCHL1, RAB11A, HNF1A, COPS8, TAFAZZIN, BDNF, MICA, RXRG, PCNA, NOX4, ST13, TRIP13, NR1D1, PCBP1, PTCH1, PLAG1, TPT1, GRAP2, PDPN, CYP24A1, TXN, BRAF, WDR3, CST6,
CXCR1, BSG, LRPAP1, TLR3, CYP3A4, PPARD, XRCC5, SSTR4, ATP5F1E, CDH6, TCIM, SLCO2B1, MAPK3, ANGPTL2, IGF2BP3, PTCH2, CCND1, SPHK1, KL, SOX9, LCN2, GHRL, DUOX2, GFRA1, KSR1,
ING5, CP, BLM, NTRK3, LRP1, KRT19, TCP1, IL18, ASAH1, MS4A1, RNASE3, PPP1R2C, IFNA2, PGR, PITX2, IDH1, RLN1, GOT2, F11R, CDKN1C, CDK4, ITGA3, SPANXA1, SDHD, APC,
TP63, FABP4, GATAD2A, TAF1, MOS, IL17A, ECM1, FGF3, HPGD, SELP, PTGS2, TGFBR2, IL1R1, AMH, CD63, DIO2, ARR3, PRRT2, SSTR3, TP53, KLB, CCDC6, LDHA, LIMD2, KRAS,
NFKB1, PTPRF, LGALS3, VDR, WWOX, NDRG1, SCN10A, UBE2N, CYP1A1, PPARG, HRAS, IL21, ULBP2, BECN1, FOXM1, BAK1, AKT3, ZNF654, BUB1B, SGSM3, ABCG2, ANXA5, S100A1, RAP1A, CTAG1A,
HMGN4, CEBPB, LIMK1, ADCYAP1, LOXL2, CXCR2, S100B, SLIT2, SGK1, NRTN, MT1G, ICAM1, UVRAG, FOXA1, PRDX5, RARA, MVD, EPHB2, NAT2, CSF1R, RTN4IP1, TP73, EHF, XRCC3, TCF7L1,
MADD, RASSF5, HPSE, CALCA, MLH1, SASH1, NRAS, VEGFA, TBX15, PCSK2, RAPGEF4, XRCC4, GAS6, RASIP1, ACE2, ATF1, GOPC, POLDIP2, TRIM29, HORMAD2, ZMYND10, TINAGL1, HMGA2, TNF, SLC35F2,
IFNA13, IGF1, SSTR1, SPG7, RAF1, SDS, INF2, LGR4, HNF1B, YAP1, FSD1, SLC26A4, PTPN2, RUNX2, FZD8, CBLL2, JUN, NECTIN1, MAPK8, ANKRD36B, ERBB2, AKAP9, HHIP, ERCC2, FOS,
S100A6, RELA, LPA, APRT, TXNRD1, TNFSF10, LRRK2, CORO1A, KIF22, MRGPRX4, MMP13, FOXA2, ELK1, NES, TSC2, CTNNB1, WWTR1, APEX1, S100A4, XRCC2, LAT, CAT, DCN, COL1A1, HEMGN,
KLK3, XIAP, THBS1, AIMP2, HPGDS, AMBP, IRF5, TP53BP1, PDCD1, F9, RAP1GAP, CKAP4, CCL15, MBD1, GAP43, AGPS, ESR1, MMP9, TF, MAP4K4, PDGFA, NOB1, SRGAP1, FN1, P2RX7,
TIE1, ZIC1, BAP1, S1PR2, MAP2K7, KLHL14, CA12, TPR, MAD2L1, RUNX3, INSL3, VTCN1, CDKN2A, CXCR4, CREB3L2, ERC1, MFAP1, HUWE1, HGF, THRA, PDGFRA, ABO, MRO, CSF1, BTG1,
FBLIM1, VEGFC, PHB1, SHOC2, HIF1AN, ABCE1, CXADR, HLA-C, CDH1, SSTR2, RAPGEF3, CD86, RASSF7, TIMP3, IFT88, HDAC9, WRN, STC1, WNT5A, ITCH, CXCL14, SARDH, RBX1, SEMA3D, TMT1B,
CLU, HPRT1, AFAP1L2, LOX, TFG, PDGFB, ZEB1, TACSTD2, FHIT, PEA15, NOX1, CDH5, AR, FOXD3, MAPKAP1, CCNE1, ZNF20, BRD4, TIMP4, RET, RPS20, C1QL1, VCP, CD274, ITIH5,
MSH6, UBE2Z, SYT1, PPARA, TWIST1, NDRG2, RCAN1, CDC23, GPR151, FAN1, MMP11, NEMP1, RSPO2, LPAR2, CCNE2, LIG4, MUC15, PPARGC1B, EDNRB, GINS2, INTS2, POTEF, GH1, H2AX, WT1,
FGF2, PMS2, MUC1, FAS, WLS, CCKBR, GPD2, SPRY4, GPR42, TNC, BCR, BHLHE40, DUSP4, ZNF677, NOC2L, WDR1, MASTL, RBBP4, GEM, CAMP, CEACAM1, MIB1, CCNC, BMPR1A, LETM1,
ITGB1, SMAD4, PRIMA1, TTF2, GABPA, FASLG, ADGRE5, TRIM44, CARD11, PCBP4, DAP3, MYC, LRP4, CBX7, REV1, DKK1, PRKAA2, MET, GLIS1, BCAM, POSTN, SLCO6A1, YES1, PACC1, BHLHE41,
ID1, PROX1, GDF15, EPCAM, AKT1, HCAR3, MLH3, TUG1, DICER1, PPP6C, TICAM2, NQO1, NCOA4, CLDN1, LARP7, KRT20, PPP1R13L, IRS1, HSP90AA1, MC1R, TG, CD82, ALX4, PATZ1, LGR6,
HTRA3, MDM4, UPP1, DLL4, RPL29, CD40LG, TMT1A, SRP72, GNB3, PMS1, PROM1, MTOR, RAB40B, RAD52, CTDSPL, ESRRA, ATG9B, CXCL16, SLC5A5, NIBAN1, EGF, MT-CO1, PTMA, DNER, BCAT2,
APEH, PDLIM7, EIF2S1, IL1R2, TPM3, MAPK1, CD74, LMTK3, SERPINA1, AQP3, BRS3, RGS4, RHOB, DCTN6, HNRNPD, AQP4, HSPG2, SERPINA5, MINPP1, RASAL1, PTPN1, DEUP1, PSMD9, PTEN, IFI27,
MTHFR, DIAPH1, PTPN11, RNH1, KLRC4-KLRK1, TBX1, HMGA1, MRC1, VIM, MAPK14, CDKN1A, SPP1, AHSA1, IGF1R, WDR11, MUL1, IDH2, RARB, SKP2, POU5F1B, THRB, BUB1, WNK1, PRKAA1, FHOD3,
NKX2-1, IGF2R, SDF4, DDT, INPP4B, ADRA2B, IL4, SNAI1, MAP3K8, EGR1, ABCC1, KDR, SP1, CD1D, FOXO3, SIRT1, PTPRJ, KIR2DS5, GRB14, PRKDC, IGFBP7, TAS2R38, ELF3, AHR, SOCS3,
ARHGAP24, KLLN, NCAM1, ZNF395, SERPINE2, HDAC2, SPAG9, FOXO1, CLDN4, MRGPRX1, PECAM1, ATG16L1, FZD1, CREBBP, CRYGD, PDE5A, PIK3CB, HHEX, MED12, PLAU, PRKCB, DHRS3, ARSA, FGF21, PDCD4,
ETS1, SIRT4, HMOX1, NOVA1, CDK1, RITA1, ATM, CXCL8, PROK1, GSTM2, GNAS, SOX11, CDK5, UBE4A, SIRT7, TRPC1, KITLG, CEACAM5, ALDH1A2, FYN, BMP1, GSTK1, MYCN, RASSF10, FGFR2,
LGALS1, TSC1, TKTL1, PAK1, RABGEF1, KHDRBS1, TJP1, MEN1, AKAP4, ECE1, GLIS3, TSHR, STOML2, MAP2K1, GHRHR, IL37, FOXE1, SLC6A9, DUSP26, TPO, BCL2, ALOX12, USF1, CITED2, LRIG1,
SPRY2, NUPR1, HNRNPF, PRDM2, XRCC1, PEG3, TIMP1, HABP2, PAEP, IL6, SMAD3, CCDC80, MDM2, TERF2IP, E2F1, SEMA4A, DDR1, CD34, PRDM6, SST, PRKCE, RASSF1, VDAC2, ALOX15, LEP,
CAPN5, IL23A, HSPA9, KAZN, PRKAB1, KIR3DL1, SMAD7, GSTO1, F3, BMP4, IFNG, BMP8A, VEGFD, IL10, NAPSA, GAPDH, IGF2, IL32, SHH, CDK5R1, NPM1, MARCKSL1, SLURP1, CCND2, SMUG1,
IL1A, TCTN1, PA2G4, REC8, PDZK1IP1, ENPP2, SLC7A1, FOXP3, DIPK2A, SNX5, HLA-G, EZH2, TMED7-TICAM2, ATF7IP, NDUFA13, CDKN2B, MMP2, ACKR3, SOX17, MYH9, STK3, TXNRD2, KIT, CCL2, HDAC1,
FOSB, ANGPT2, HMGB1, SLC16A3, CD40, L1CAM, CCN2, EPO, PTTG1, PIK3CA, UNC5B, YY1, SLC1A3, INSR, SDC1, LMNA, COPS6, RGCC, CXCR6, PTGDS, WIPF1, FUCA1, FLCN, SIRT3, KLF5,
GPX1, CNR2, SLC16A2, HOXC10, CXCR3, EDNRA, CSF2, FGFR4, USF2, MBTPS1, EDN1, TFCP2L1, CRYZ, NNMT, FBXW7, USF3, MT1A, MMRN1, BTG2, RPE65, TLR4, SORT1, TOMM20, ANO5, HSPA5,
ITGB4, NCOA1, PJA2, JUNB, CCR6, SOSTDC1, COPZ1, ERBB3, OPN1LW, TMEM184C, RNF19A, GRK2, PARP1, DNMT3A, TFAP2B, CAVIN2, RLN2, MUTYH, IFNA1, TSPO, GPRC6A, RECK, NFIL3, GORASP1, EZH1,
KLRK1, MSH2, MMP1, FZD4, DUOX1, GUSB, CITED1, CTAG1B, IL2, SLPI, SLC5A8, MCL1, AFM, CXCL10, EIF4A3, TPCN1, SERPINB5, CALCR, CPSF2, TMED10, WIF1, SEC23B, OBP2A, PTMS, NRCAM,
STK11, PTH, BID, DKK3, MTDH, MBL2, IDO1, LAMA2, USE1, OXER1, GJB3, CLDN7, SNAI2, RASSF2, ESR2, FLT4, LASP1, SLC2A1, NTRK1, MKI67, DDIT3, CD44, BAAT, POT1, RXRA,
PDLIM4, PIK3CD, JUND, CRABP1, CDKN2C, GPX3, CD68, PKM, PGF, STK4, ADRA1A, ARG2, EIF2AK2, RRAS, EIF1AX, ZNF367, ANXA1, ASCL1, PTGES2, CBX1, UCP2, CCL20, SEC62, ALB, HDAC6,
APAF1, CETN1, ATIC, ADGRE2, PTGES3, SCD, PRKN, C14orf93, PSME3, PELI1, VASN, COL18A1, IL1B, ARG1, SPC24, PIN1, IL17RB, SOD3, EPOR, KLF4, GSTM1, CAV1, SEMA6A, ARAF, HIC1

Link: https://www.disgenet.org/browser/0/1/0/C0040136
